Organism: Arabidopsis thaliana
Source: Gene Ontology annotations
Aspect: biological process
Evidence codes: IEA electronic annotation; IGI genetic interaction

Genes annotated directly (4):
- MS2: involved in, IEA
- AT1G50110 (D-aminoacid aminotransferase-like PLP-dependent enzymes superfamily protein): acts upstream of or within, IGI with BCAT4 PMID:25851613
- ATMS1 (Cobalamin-independent synthase family protein): involved in, IEA
- MS3 (methionine synthase 3): involved in, IEA

GO term: L-methionine salvage
Any process that generates L-methionine from derivatives of it, without de novo synthesis.
Identifier: GO:0071267
Parent terms: is a amino acid salvage; is a L-methionine biosynthetic process
